GO term: cellular response to morphine
Species: Sus scrofa
Database: Gene Ontology annotations
Description: Any process that results in a change in state or activity of a cell (in terms of movement, secretion, enzyme production, gene expression, etc.) as a result of a morphine stimulus. Morphine is an opioid alkaloid, isolated from opium, with a complex ring structure.
Identifier: GO:0071315
Parent terms: is a response to morphine; is a cellular response to isoquinoline alkaloid
Aspect: biological process
Evidence codes: IEA electronic annotation

Genes annotated directly (2):
- PPP1R9B (protein phosphatase 1 regulatory subunit 9B): involved in, IEA
- OPRM1 (opioid receptor mu 1): involved in, IEA
